Organism: Homo sapiens
Source: Rat Genome Database disease ontology annotations
Evidence codes: IAGP association of genotype and phenotype

Genes annotated directly (1):
- HLA-DQA1 (major histocompatibility complex, class II, DQ alpha 1): susceptibility, IAGP PMID:26856406

Disease: congenital toxoplasmosis
A toxoplasmosis that involves a reactivated infection of the mother transmitted to the fetus during pregnancy. Spontaneous abortion and stillbirth may occur.
Identifier: DOID:13336
Synonyms: Congenital Toxoplasma gondii Infection; Congenital Toxoplasma Infection; congenital toxoplasma infections; congenital toxoplasmoses; Fetal Toxoplasmoses; Fetal Toxoplasmosis
Parent terms: is a physical disorder; is a Central Nervous System Protozoal Infections; is a Infant, Newborn, Diseases; is a toxoplasmosis
